GO term: ESCRT-0 complex
Species: Homo sapiens
Database: Gene Ontology annotations
Description: A protein complex required for the recycling of Golgi proteins, formation of lumenal membranes and sorting of ubiquitinated proteins into those membranes. This complex includes Vps1p and Hse1p in yeast and the Hrs and STAM proteins in mammals.
Identifier: GO:0033565
Synonyms: Hrs/STAM complex; Vps27p-Hse1p complex
Parent terms: is a ESCRT complex
Aspect: cellular component
Evidence codes: IBA biological aspect of ancestor; IDA direct assay; IEA electronic annotation; IPI physical interaction; TAS traceable author statement

Genes annotated directly (3):
- HGS (hepatocyte growth factor-regulated tyrosine kinase substrate): part of, IPI PMID:19278655; TAS PMID:20588296; IDA PMID:24790097
- STAM (signal transducing adaptor molecule): part of, IPI PMID:19278655; TAS PMID:20588296; IDA PMID:24790097; IBA; 1 more
- STAM2 (signal transducing adaptor molecule 2): part of, TAS PMID:20588296; IEA
